Plasminogen Activator Inhibitor-1 Deficiency
Homo sapiens, Rat Genome Database disease ontology annotations

Identifier: DOID:9008533
Synonyms: Hyperfibrinolysis Due To Pai1 Deficiency; SERPINE1-RELATED CONDITION
Parent terms: is a hemorrhagic disease
Evidence codes: EXP inferred from experiment; IAGP association of genotype and phenotype

Genes annotated directly (1):
- SERPINE1 (serpin family E member 1): EXP from CTD; IAGP from ClinVar; IAGP from OMIM; 1 more
